ZNF707 (zinc finger protein 707)
Homo sapiens, ChEA3 tissue library, innate immunity

Content: genes co-expressed with the factor in samples of this tissue

Co-expressed genes (300):
LMF2, IKBKG, FBXL6, HDAC10, RNF31, CHKB, CTDP1, EML3, RELB, EGLN2, R3HDM4, CC2D1B, E4F1, CHFR, HLX, OGFR, SLC66A2, ZFYVE27, HPS6, SERTAD3, MED25, ZGPAT, RAB4B, NAPA, ANAPC2,
OTUD5, ATG4D, AP5Z1, DNPEP, RALY, ZNF784, TSC22D4, MAP3K11, TRADD, ELL, RP11-274B21.3, ZNF787, STX5, NR1H2, GPAT4, C11orf68, SBNO2, SIRT6, CST3, FPGS, TEPSIN, NFKBIB, TICAM1, IRF5, INF2,
NAA60, RAB35, NFKBIE, RILP, SELENOO, ORAI1, IL4R, ESS2, RP11-2C24.9, ABCF3, ARID5A, MAD2L1BP, RANBP3, CPTP, CCM2, STAT5A, ZNF598, ZNF513, UNC93B1, CDK9, ZBTB22, PPP1R12C, TMEM259, BCL3, MVP,
NFKB2, RHOG, KEAP1, TSPAN33, SNX8, SCAF1, MRTFA, PHRF1, ARHGAP10, ARAF, TJAP1, KCNQ1, GPATCH3, C18ORF21, TRIM11, SIRT7, UBE2Z, GRIN3B, POLL, CCDC9, CLASRP, APOBR, FBXL12, ZBTB45, C8orf76,
ZC3H3, MED15, MROH1, PNKP, WBP2, NECTIN2, CH507-9B2.9, VPS9D1, BATF3, CENPBD1P, SMG9, GNB2, HGS, FASTK, RELA, CHMP4B, CYTH1, GRINA, MOB2, TRIP10, CDKN1A, UBE2J2, PLEKHO1, WASH2P, DAXX,
DGAT1, DTX2, NXF1, XAB2, AD000671.6, FHIP1B, SPATA2, FAM53A, TRIM26, ZBTB46, SAP30BP, EOLA2, TOR4A, ZFYVE28, TOM1, DPP9, APBA3, DRAP1, CNPPD1, MPDU1, TNIP2, CNOT11, MANBAL, ATF5, ABCD1,
THAP3, DOLK, DCAF15, GNA15, NAGPA, CLIC2, GMEB2, ZNF710, HDAC11, EFHD2, ARHGAP22, HSF1, RP11-574K11.31, MEPCE, SPTBN5, C6orf47, TMUB1, BAX, FO538757.1, WASHC1, AL513523.1, AL513523.2, PRR14, KCTD17, PLEKHM2,
BAG1, CLK3, SLC52A2, PRCC, LIN37, SART1, GET3, ACOT9, KDM8, ANKLE2, PLGRKT, NDOR1, GMIP, ZACN, SLC25A28, EPOP, VMA12, HPS1, STX4, PARP10, SQOR, ADRM1, EIF1, ELMO3, CCDC71L,
SHARPIN, RTEL1, PPP1R35, PTGIR, ICOSLG, SHFL, KAT5, RHBDD3, RUNX3, ZNF394, SLC2A6, C1orf54, SOCS1, RAB43, EMD, PIGZ, PDRG1, SLC43A2, NELFB, SCN1B, PLD2, LRRFIP2, FKRP, POMZP3, ZBTB42,
RHOT2, PIM3, PPP3CC, VAV1, TNFRSF14, PARP12, UBE2F, CAPNS1, TNIP1, ZBTB17, PPP2R2D, ARHGDIA, REXO1, DNAJB12, STXBP2, SCARF1, PPP4C, PHETA2, COMMD5, PCNX3, SPHK1, NPLOC4, CHST7, PDE4A, PITPNA,
YJU2, ZNF526, SRF, PIP4P1, MSC, FBXL15, COMMD7, CDC37, EMC10, SERTAD1, SPINDOC, RING1, FLVCR2, TJP2, NADSYN1, FHIP2B, AUP1, TPRA1, MAFK, ZNF319, IER5, CCDC88B, YY1AP1, METRNL, ZNF212,
GAK, CFAP410, C8orf82, RP11-397E7.4, OSER1, MMP24OS, IGFLR1, GNPTG, CRTC2, ATG101, LACTB, ARSA, CTNNBL1, LYG1, RBM22, ZNF668, ATP13A1, MIGA2, RBM42, ASMTL, SYMPK, CMTM8, SH3GL1P3, FMNL1, RABEP2
